# fetal akinesia deformation sequence syndrome 2

Organism: Homo sapiens
Source: Alliance of Genome Resources disease annotations
Evidence codes: IAGP association of genotype and phenotype

A fetal akinesia deformation sequence that has material basis in homozygous or compound heterozygous mutation in the RAPSN gene on chromosome 11p11.2.

Associated genes (1):
- RAPSN (receptor associated protein of the synapse): implicated, IAGP

Identifier: DOID:0111378
Synonyms: FADS2; fetal akinesia deformation sequence 2
Parent terms: is a autosomal recessive disease; is a fetal akinesia deformation sequence syndrome
